# acid phosphatase activity

Organism: Candidozyma auris
Source: Gene Ontology annotations
Aspect: molecular function
Evidence codes: IEA electronic annotation

Catalysis of the reaction: an orthophosphoric monoester + H2O = an alcohol + phosphate, with an acid pH optimum.

Genes annotated directly (3):
- CJI97_001115: enables, IEA
- CJI97_001308: enables, IEA
- CJI97_004003: enables, IEA

Identifier: GO:0003993
Parent terms: is a phosphatase activity
